Organism: Rattus norvegicus
Source: TFLink, small- and large-scale evidence

Targets (1):
Gfap

Transcription factor: Nfic (nuclear factor I/C)
